Organism: Homo sapiens
Source: Harmonizome dataset GO Biological Process Annotations 2025
Set type: biological process
Association: gene-biological process associations from curated gene annotations
Measurement: association by literature curation

Genes (41):
- STAMBPL1 (STAM binding protein like 1)
- FYN (FYN proto-oncogene, Src family tyrosine kinase)
- UBR2 (ubiquitin protein ligase E3 component n-recognin 2)
- SH3BP4 (SH3 domain binding protein 4)
- GLRA1 (glycine receptor alpha 1)
- SLC38A9 (solute carrier family 38 member 9)
- KLHL22 (kelch like family member 22)
- RPTOR (regulatory associated protein of MTOR complex 1)
- SESN2 (sestrin 2)
- CASTOR2 (cytosolic arginine sensor for mTORC1 subunit 2)
- RBX1 (ring-box 1)
- RRAGB (Ras related GTP binding B)
- RRAGD (Ras related GTP binding D)
- MTOR (mechanistic target of rapamycin kinase)
- MAT2A (methionine adenosyltransferase 2A)
- LAMTOR1 (late endosomal/lysosomal adaptor, MAPK and MTOR activator 1)
- NSMF (NMDA receptor synaptonuclear signaling and neuronal migration factor)
- LAMTOR5 (late endosomal/lysosomal adaptor, MAPK and MTOR activator 5)
- LAMTOR2 (late endosomal/lysosomal adaptor, MAPK and MTOR activator 2)
- CPEB3 (cytoplasmic polyadenylation element binding protein 3)
- RRAGA (Ras related GTP binding A)
- IPO5 (importin 5)
- LAMTOR3 (late endosomal/lysosomal adaptor, MAPK and MTOR activator 3)
- EP300 (EP300 lysine acetyltransferase)
- PRMT1 (protein arginine methyltransferase 1)
- UBR1 (ubiquitin protein ligase E3 component n-recognin 1)
- LAMTOR4 (late endosomal/lysosomal adaptor, MAPK and MTOR activator 4)
- CUL3 (cullin 3)
- CASTOR1 (cytosolic arginine sensor for mTORC1 subunit 1)
- GLRA2 (glycine receptor alpha 2)
- CAPN2 (calpain 2)
- RRAGC (Ras related GTP binding C)
- CPEB1 (cytoplasmic polyadenylation element binding protein 1)
- SAMTOR (S-adenosylmethionine sensor upstream of mTORC1)
- SPAAR (small regulatory polypeptide of amino acid response)
- CPEB4 (cytoplasmic polyadenylation element binding protein 4)
- XBP1 (X-box binding protein 1)
- LARS1 (leucyl-tRNA synthetase 1)
- SESN1 (sestrin 1)
- NEURL1 (neuralized E3 ubiquitin protein ligase 1)
- SESN3 (sestrin 3)

Gene list: cellular response to amino acid stimulus
Any process that results in a change in state or activity of a cell (in terms of movement, secretion, enzyme production, gene expression, etc.) as a result of an amino acid stimulus. An amino acid is a carboxylic acids containing one or more amino groups. (Gene Ontology, GO_0071230)
Link: http://amigo.geneontology.org/amigo/term/GO:0071230
